Organism: Canis lupus familiaris
Source: Gene Ontology annotations
Aspect: biological process
Evidence codes: IEA electronic annotation

Genes annotated directly (1):
- SERPINE1 (serpin family E member 1): involved in, IEA

GO term: positive regulation of leukotriene production involved in inflammatory response
Any process that increases the rate, frequency or extent of the synthesis or release of any leukotriene following a stimulus as part of an inflammatory response.
Identifier: GO:0035491
Parent terms: is a regulation of leukotriene production involved in inflammatory response; is a positive regulation of inflammatory response; is a positive regulation of multicellular organismal process
Regulates: positively regulates leukotriene production involved in inflammatory response
